Relations of Homo sapiens PRR13 in curated interaction databases, through Pathway Commons

PRR13 interacts with AP2M1 (IntAct/BioGRID) [PMID 32296183]; BAIAP2 (IntAct/BioGRID) [PMID 25416956]; CBLL2 (IntAct/BioGRID) [PMID 32296183]; CELF5 (IntAct/BioGRID) [PMID 32296183]; DAZAP2 (IntAct/BioGRID) [PMID 32296183]; DVL3 (IntAct/BioGRID) [PMID 32296183]; EWSR1 (IntAct/BioGRID) [PMID 25416956]; FAM133A (IntAct/BioGRID) [PMID 25416956]; FUBP1 (IntAct/BioGRID) [PMID 32296183]; FXR1 (IntAct/BioGRID) [PMID 21653829]; GPAA1 (IntAct/HPRD) [PMID 16169070]; H2BC15 (IntAct/BioGRID) [PMID 32296183]; HNF1A (BIND) [PMID 14988562]; IL16 (IntAct/BioGRID) [PMID 32296183]; KHDC4 (IntAct/BioGRID) [PMID 32296183]; KLHL12 (IntAct/BioGRID/HPRD) [PMID 16189514, 25416956, 32296183]; KRTAP10-5 (IntAct/BioGRID) [PMID 25416956]; KRTAP10-7 (IntAct/BioGRID) [PMID 25416956]; KRTAP10-8 (IntAct/BioGRID) [PMID 25416956, 32296183]; KRTAP13-1 (BioGRID) [PMID 32296183]; KRTAP15-1 (IntAct/BioGRID) [PMID 32296183]; KRTAP19-5 (IntAct/BioGRID) [PMID 32296183]; KRTAP19-7 (IntAct/BioGRID) [PMID 32296183]; KRTAP21-2 (IntAct/BioGRID) [PMID 32296183]; KRTAP4-12 (IntAct/BioGRID/HPRD) [PMID 16189514].
PRR13 interacts with KRTAP6-1 (IntAct/BioGRID) [PMID 32296183]; KRTAP6-2 (IntAct/BioGRID) [PMID 32296183]; KRTAP6-3 (BioGRID) [PMID 32296183]; KRTAP7-1 (IntAct/BioGRID) [PMID 32296183]; KRTAP8-1 (IntAct/BioGRID) [PMID 32296183]; LGALS3 (IntAct/BioGRID) [PMID 25416956, 31515488]; LNX1 (IntAct/BioGRID) [PMID 21516116, 25416956]; MSX2 (IntAct/BioGRID) [PMID 32296183]; NKX1-2 (BioGRID) [PMID 32296183]; OTX1 (IntAct/BioGRID) [PMID 32296183]; PEX5 (IntAct/BioGRID) [PMID 25416956]; PLSCR1 (IntAct/BioGRID) [PMID 25416956]; POU2F1 (BioGRID) [PMID 27465491]; PPIA (IntAct/BioGRID/HPRD) [PMID 16189514]; PSMA3 (IntAct/BioGRID) [PMID 25416956]; PSME3 (IntAct/BioGRID) [PMID 25416956, 32296183]; RBM47 (IntAct/BioGRID) [PMID 32296183]; RP9P (BioGRID) [PMID 25416956]; RPS11 (IntAct/BioGRID) [PMID 30021884]; RTN4 (IntAct/BioGRID/HPRD) [PMID 16169070]; SDCBP (IntAct/BioGRID) [PMID 25416956]; SDCBP2 (IntAct/BioGRID/HPRD) [PMID 16189514, 25416956, 32296183]; SMUG1 (IntAct/BioGRID) [PMID 32296183]; SREK1IP1 (IntAct/BioGRID) [PMID 30886144, 32296183]; SRI (IntAct/BioGRID) [PMID 25416956].
PRR13 interacts with TIAL1 (IntAct/BioGRID) [PMID 32296183]; TNFAIP8 (IntAct/BioGRID) [PMID 25416956, 32296183]; TRIP13 (IntAct/BioGRID) [PMID 32296183]; VAC14 (IntAct/BioGRID) [PMID 25416956, 32296183]; YPEL3 (BioGRID) [PMID 32296183]; ZCCHC10 (IntAct/BioGRID) [PMID 25416956, 31515488].